# WDR12

Organism: Homo sapiens
Source: miEAA, miRTarBase mature

microRNAs (58):
- hsa-miR-1228-3p
- hsa-miR-1234-3p
- hsa-miR-125a-3p
- hsa-miR-125b-1-3p
- hsa-miR-1277-5p
- hsa-miR-1302
- hsa-miR-1304-3p
- hsa-miR-150-5p
- hsa-miR-190a-3p
- hsa-miR-193b-3p
- hsa-miR-196a-3p
- hsa-miR-1976
- hsa-miR-2682-3p
- hsa-miR-30a-5p
- hsa-miR-3122
- hsa-miR-3135a
- hsa-miR-3613-3p
- hsa-miR-3615
- hsa-miR-3649
- hsa-miR-371a-5p
- hsa-miR-371b-5p
- hsa-miR-373-5p
- hsa-miR-378a-5p
- hsa-miR-3913-5p
- hsa-miR-3934-5p
- hsa-miR-4279
- hsa-miR-4298
- hsa-miR-4432
- hsa-miR-451b
- hsa-miR-4696
- hsa-miR-4722-3p
- hsa-miR-4731-5p
- hsa-miR-4793-3p
- hsa-miR-5001-3p
- hsa-miR-5011-5p
- hsa-miR-508-5p
- hsa-miR-5589-5p
- hsa-miR-616-5p
- hsa-miR-640
- hsa-miR-6499-3p
- hsa-miR-6501-3p
- hsa-miR-6512-3p
- hsa-miR-6720-5p
- hsa-miR-6727-3p
- hsa-miR-6747-3p
- hsa-miR-6778-3p
- hsa-miR-6781-3p
- hsa-miR-6787-3p
- hsa-miR-6790-3p
- hsa-miR-6814-5p
- hsa-miR-6821-3p
- hsa-miR-6849-3p
- hsa-miR-7107-5p
- hsa-miR-764
- hsa-miR-766-3p
- hsa-miR-7703
- hsa-miR-890
- hsa-miR-891a-3p
